Set: mmu-miR-3961
Species: Mus musculus
Database: Enrichr library miRTarBase 2017
Set type: experimentally supported targets of a microRNA
Resource: http://mirtarbase.mbc.nctu.edu.tw/

Genes (27):
Akr1d1 Chrna1 Dclre1b Fam81a Fsd1l Ggps1 Mcmdc2 N4bp2l2 Nid1 Nufip1 Pacc1 Pigv Prpf31 Prrc1 Rmi2 Rtkn2 Sh3pxd2a Shisa6 Slc12a8 Slc25a27 Sumf2 Tmem151a Tmem278 Xpo7 Zfp1
Zfp287 ZNF790
